Organism: Homo sapiens
Source: Harmonizome dataset TargetScan Predicted Nonconserved microRNA Targets
Set type: microRNA
Association: target gene-microRNA associations predicted using nonconserved miRNA seed sequences
Measurement: association by computational motif search

Genes (59):
- IL13 (interleukin 13)
- SHOX (SHOX homeobox)
- BFSP1 (beaded filament structural protein 1)
- MCEMP1 (mast cell expressed membrane protein 1)
- RNF169 (ring finger protein 169)
- DNMT3A (DNA methyltransferase 3 alpha)
- TANC2 (tetratricopeptide repeat, ankyrin repeat and coiled-coil containing 2)
- EDAR (ectodysplasin A receptor)
- GLYATL3 (glycine-N-acyltransferase like 3)
- JADE1 (jade family PHD finger 1)
- SLC25A19 (solute carrier family 25 member 19)
- SIX1 (SIX homeobox 1)
- GLTP (glycolipid transfer protein)
- MOBP (myelin associated oligodendrocyte basic protein)
- UBE4B (ubiquitination factor E4B)
- TIAM1 (TIAM Rac1 associated GEF 1)
- MAP2K4 (mitogen-activated protein kinase kinase 4)
- GUF1 (GTP binding elongation factor GUF1)
- SLC35E2B (solute carrier family 35 member E2B)
- MIDN (midnolin)
- DUSP4 (dual specificity phosphatase 4)
- NAGPA (N-acetylglucosamine-1-phosphodiester alpha-N-acetylglucosaminidase)
- NCOR2 (nuclear receptor corepressor 2)
- ABCG8 (ATP binding cassette subfamily G member 8)
- ZMPSTE24 (zinc metallopeptidase STE24)
- SLCO2A1 (solute carrier organic anion transporter family member 2A1)
- RRAS (RAS related)
- NXF2B (nuclear RNA export factor 2B)
- NXF2 (nuclear RNA export factor 2)
- FOXN1 (forkhead box N1)
- SLA (Src like adaptor)
- OPCML (opioid binding protein/cell adhesion molecule like)
- SMC2 (structural maintenance of chromosomes 2)
- TRIM54 (tripartite motif containing 54)
- C17orf100 (chromosome 17 open reading frame 100)
- TNFRSF1B (TNF receptor superfamily member 1B)
- GOLIM4 (golgi integral membrane protein 4)
- APOLD1 (apolipoprotein L domain containing 1)
- ZNF285 (zinc finger protein 285)
- ARHGAP31 (Rho GTPase activating protein 31)
- MRGPRF (MAS related GPR family member F)
- ABHD12 (abhydrolase domain containing 12, lysophospholipase)
- ARFIP2 (ARF interacting protein 2)
- MKX (mohawk homeobox)
- ZNF544 (zinc finger protein 544)
- CASK (calcium/calmodulin dependent serine protein kinase)
- PDPN (podoplanin)
- ROGDI (rogdi atypical leucine zipper)
- KCNN1 (potassium calcium-activated channel subfamily N member 1)
- PCDHB3 (protocadherin beta 3)
- GDNF (glial cell derived neurotrophic factor)
- STMN1 (stathmin 1)
- ZBTB7C (zinc finger and BTB domain containing 7C)
- DIP2A (DIP2 acetate--CoA ligase A)
- ATP5MF-PTCD1 (ATP5MF-PTCD1 readthrough)
- MBOAT1 (membrane bound glycerophospholipid O-acyltransferase 1)
- PRKX (protein kinase cAMP-dependent X-linked catalytic subunit)
- PTCD1 (pentatricopeptide repeat domain 1)
- PSAPL1 (prosaposin like 1)

Gene set: hsa-miR-1306
microRNA 1306. microRNAs (miRNAs) are short (20-24 nt) non-coding RNAs that are involved in post-transcriptional regulation of gene expression in multicellular organisms by affecting both the stability and translation of mRNAs. miRNAs are transcribed by RNA polymerase II as part of capped and polyadenylated primary transcripts (pri-miRNAs) that can be either protein-coding or non-coding. The primary transcript is cleaved by the Drosha ribonuclease III enzyme to produce an approximately 70-nt stem-loop precursor miRNA (pre-miRNA), which is further cleaved by the cytoplasmic Dicer ribonuclease to generate the mature miRNA and antisense miRNA star (miRNA*) products. The mature miRNA is incorporated into a RNA-induced silencing complex (RISC), which recognizes target mRNAs through imperfect base pairing with the miRNA and most commonly results in translational inhibition or destabilization of the target mRNA. The RefSeq represents the predicted microRNA stem-loop. [provided by RefSeq, Sep 2009] (NCBI Entrez Gene Database, 100302197)
Link: http://www.targetscan.org/cgi-bin/targetscan/vert_70/targetscan.cgi?mirg=hsa-miR-1306
